# VEGFC

Organism: Homo sapiens
Source: miEAA, miRTarBase mature

microRNAs (28):
- hsa-miR-3187-5p
- hsa-miR-1285-3p
- hsa-miR-6849-3p
- hsa-miR-508-5p
- hsa-miR-101-3p
- hsa-miR-128-3p
- hsa-miR-4793-3p
- hsa-miR-4252
- hsa-miR-3200-5p
- hsa-miR-4668-5p
- hsa-miR-548m
- hsa-miR-6512-3p
- hsa-miR-196a-3p
- hsa-miR-4678
- hsa-miR-939-3p
- hsa-miR-218-5p
- hsa-miR-612
- hsa-miR-5189-5p
- hsa-miR-577
- hsa-miR-6501-3p
- hsa-miR-6860
- hsa-miR-27b-3p
- hsa-miR-7703
- hsa-miR-661
- hsa-miR-766-3p
- hsa-miR-6720-5p
- hsa-miR-122-5p
- hsa-miR-3185
